# angiogenesis

Organism: Macaca mulatta
Source: Gene Ontology annotations
Aspect: biological process
Evidence codes: IBA biological aspect of ancestor; IEA electronic annotation; ISS sequence or structural similarity

Blood vessel formation when new vessels emerge from the proliferation of pre-existing blood vessels.

Genes annotated directly (6):
- EPHB4 (EPH receptor B4): involved in, IEA; IBA
- GPR15 (G protein-coupled receptor 15): involved in, IBA; IEA; ISS
- PTPRB (protein tyrosine phosphatase receptor type B): involved in, IEA; IBA
- MMRN2 (multimerin 2): involved in, IEA; IBA
- ANG (angiogenin): involved in, IBA; ISS
- RAMP2 (receptor activity modifying protein 2): involved in, IBA; IEA; ISS

Genes annotated directly: involved in, IEA (56):
- ACKR3 (atypical chemokine receptor 3)
- ADM2 (adrenomedullin 2)
- ANXA2 (annexin A2)
- BLOC1S6 (biogenesis of lysosomal organelles complex 1 subunit 6)
- BMPR1A (bone morphogenetic protein receptor type 1A)
- C1GALT1 (core 1 synthase, glycoprotein-N-acetylgalactosamine 3-beta-galactosyltransferase 1)
- CCN3 (cellular communication network factor 3)
- EDN2 (endothelin 2)
- EDNRA (endothelin receptor type A)
- EFNB2 (ephrin B2)
- EGF (epidermal growth factor)
- EIF2AK3 (eukaryotic translation initiation factor 2 alpha kinase 3)
- EMCN (endomucin)
- EPGN (epithelial mitogen)
- EPHB1 (EPH receptor B1)
- EPHB2 (EPH receptor B2)
- EPHB3 (EPH receptor B3)
- ESM1 (endothelial cell specific molecule 1)
- FBN1 (fibrillin 1)
- GAB1 (GRB2 associated binding protein 1)
- GDF2 (growth differentiation factor 2)
- GJA5 (gap junction protein alpha 5)
- GNAI2 (G protein subunit alpha i2)
- HEY1 (hes related family bHLH transcription factor with YRPW motif 1)
- HOXA3 (homeobox A3)
- HOXA7 (homeobox A7)
- HOXB13 (homeobox B13)
- IL18 (interleukin 18)
- ITGB1 (integrin subunit beta 1)
- ITGB3 (integrin subunit beta 3)
- JAM3 (junctional adhesion molecule 3)
- LEP (leptin)
- MINAR2 (membrane integral NOTCH2 associated receptor 2)
- MYH9 (myosin heavy chain 9)
- NDNF (neuron derived neurotrophic factor)
- NOX1 (NADPH oxidase 1)
- NPPC (natriuretic peptide C)
- NRCAM (neuronal cell adhesion molecule)
- NRP1 (neuropilin 1)
- NRP2 (neuropilin 2)
- NUCLEOLIN (nucleolin multifunctional protein)
- PANK2 (pantothenate kinase 2)
- PLXND1 (plexin D1)
- PROK2 (prokineticin 2)
- RAMP1 (receptor activity modifying protein 1)
- RASA1 (RAS p21 protein activator 1)
- RNF213 (ring finger protein 213)
- ROBO4 (roundabout guidance receptor 4)
- RORA (RAR related orphan receptor A)
- SAT1 (spermidine/spermine N1-acetyltransferase 1)
- SERPINE1 (serpin family E member 1)
- SIRT1 (sirtuin 1)
- SLC31A1 (solute carrier family 31 member 1)
- TGFBI (transforming growth factor beta induced)
- VEGFA (vascular endothelial growth factor A)
- YWHAZ (tyrosine 3-monooxygenase/tryptophan 5-monooxygenase activation protein zeta)

Genes annotated directly: involved in, IBA (24):
BCAM APOLD1 ITGA5 PDGFRB EPAS1 MEIS1 SOX17 KDR PDGFA MEIS3 A0A5F7ZUN3 PDCL3 MCAM TBX4 S1PR1 FGFR2 EPHA2 COL18A1 ANGPT1 AMOTL1 PKNOX1 A0A5F7ZAL9 ITGA2B AMOT

Genes annotated directly: involved in, IEA; ISS (4):
- MED1 (mediator complex subunit 1)
- ADGRG1 (adhesion G protein-coupled receptor G1)
- THY1 (Thy-1 cell surface antigen)
- LEPR (leptin receptor)

Genes annotated directly: involved in, IBA; IEA (11):
SCG2, CALCRL, F7HJH1, ITGAV, CD93, TMEM201, TEK, ANGPT2, ACVRL1, SOX18, IGFBP7

Further genes annotated to more specific terms (52):
RSPO3, GATA2, AKT1, VEGFD, E2F8, PGF, PIK3R3, GREM1, CD34, SLIT2, OTULIN, VEGFB, DLL1, BMPER, JMJD6, E2F7, TGFBR1, SEMA3E, COL4A1, MIA3, ENG, EGR3, PDGFRA, CLEC14A, NAXE,
BMP4, TCF21, PARVA, CDH13, FLT4, PRCP, EHD4, NRARP, RECK, SFRP2, ADTRP, LOXL2, NOTCH2, GPLD1, SRF, THBS1, CDH5, NPR2, MICALL1, HPSE, ROBO1, ADGRA2, VEGFC, PTK2B, FLT1,
DLL4, NR4A1

Identifier: GO:0001525
Synonyms: blood vessel formation from pre-existing blood vessels
Parent terms: is a anatomical structure formation involved in morphogenesis; part of blood vessel morphogenesis
Child terms with annotated genes: branching involved in blood vessel morphogenesis (9); sprouting angiogenesis (48); angiogenesis involved in wound healing (9); angiogenesis involved in coronary vascular morphogenesis (2); glomerular capillary formation (5)
